Hypoplasia of the musculature
Homo sapiens, Human Phenotype Ontology gene annotations

Underdevelopment of the musculature.

Identifier: HP:0009004
Synonyms: Muscle hypoplasia; Poorly developed skeletal musculature; Underdeveloped muscle; Underdeveloped muscles
Parent terms: is a Aplasia/Hypoplasia involving the skeletal musculature
Child terms with annotated genes: Shoulder muscle hypoplasia (5); Calf muscle hypoplasia (3); Pectoralis hypoplasia (2); Upper limb muscle hypoplasia (1)

Genes with this phenotype in their diseases (21):
- ACTA1 (actin alpha 1, skeletal muscle): Congenital fiber-type disproportion myopathy (ORPHA:2020, occasional)
- ALG9 (ALG9 alpha-1,2-mannosyltransferase): ALG9-CDG (ORPHA:79328, occasional)
- ATP6V0A2 (ATPase H+ transporting V0 subunit a2): wrinkly skin syndrome (OMIM:278250)
- CHUK (component of inhibitor of nuclear factor kappa B kinase complex): cocoon syndrome (OMIM:613630, 2/2)
- COLEC11 (collectin subfamily member 11): 3MC syndrome 2 (OMIM:265050)
- EEFSEC (eukaryotic elongation factor, selenocysteine-tRNA specific): neurodevelopmental disorder with progressive spasticity and brain abnormalities (OMIM:621102, 1/1)
- FLNA (filamin A): frontometaphyseal dysplasia 1 (OMIM:305620, 11/11); Frontometaphyseal dysplasia (ORPHA:1826, occasional)
- FLVCR2 (FLVCR choline and putative heme transporter 2): proliferative vasculopathy and hydranencephaly-hydrocephaly syndrome (OMIM:225790, 1/7)
- GLE1 (GLE1 RNA export mediator): lethal congenital contracture syndrome 1 (OMIM:253310)
- HACD1 (3-hydroxyacyl-CoA dehydratase 1): Congenital fiber-type disproportion myopathy (ORPHA:2020, occasional)
- HBB (hemoglobin subunit beta): Unstable beta globin chain variant disease (ORPHA:231226, occasional); Beta-thalassemia major (ORPHA:231214, frequent)
- ITGA7 (integrin subunit alpha 7): Congenital fiber-type disproportion myopathy (ORPHA:2020, occasional)
- MAP3K20 (mitogen-activated protein kinase kinase kinase 20): Congenital fiber-type disproportion myopathy (ORPHA:2020, occasional)
- MAP3K7 (mitogen-activated protein kinase kinase kinase 7): Frontometaphyseal dysplasia (ORPHA:1826, occasional)
- MYL2 (myosin light chain 2): Congenital fiber-type disproportion myopathy (ORPHA:2020, occasional)
- MYMK (myomaker, myoblast fusion factor): Carey-Fineman-Ziter syndrome 1 (OMIM:254940, 8/8)
- SCN4A (sodium voltage-gated channel alpha subunit 4): congenital myopathy 22B (OMIM:620369, 6/10)
- SELENON (selenoprotein N): Congenital fiber-type disproportion myopathy (ORPHA:2020, occasional)
- TGFBR1 (transforming growth factor beta receptor 1): Loeys-Dietz syndrome 1 (OMIM:609192, 1/1)
- TPM2 (tropomyosin 2): Congenital fiber-type disproportion myopathy (ORPHA:2020, occasional)
- TPM3 (tropomyosin 3): Congenital fiber-type disproportion myopathy (ORPHA:2020, occasional)

Further genes annotated to more specific terms (6):
- CAV3 (caveolin 3)
- FBN2 (fibrillin 2)
- PMP22 (peripheral myelin protein 22)
- RBM8A (RNA binding motif protein 8A)
- SALL4 (spalt like transcription factor 4)
- TBX5 (T-box transcription factor 5)
